Organism: Caenorhabditis elegans
Source: Gene Ontology annotations
Aspect: biological process
Evidence codes: IMP mutant phenotype

Genes annotated directly (1):
- tra-3 (Calpain-5): involved in, IMP PMID:10783162

GO term: feminization of hermaphrodite soma
Promotion of female sex and sexual phenotypes in the hermaphroditic soma. An example of this is found in Caenorhabditis elegans.
Identifier: GO:0042004
Parent terms: is a hermaphrodite somatic sex determination
